Organism: Saccharomyces cerevisiae
Source: YeastEnrichr library GO Molecular Function 2018
Set type: genes annotated to a Gene Ontology molecular function

Genes (13):
- ALG11 (alpha-1,2-mannosyltransferase ALG11)
- ALG9 (dolichyl-P-Man:Man(6)GlcNAc(2)-PP-dolichol alpha-1,2-mannosyltransferase)
- KRE2 (alpha-1,2-mannosyltransferase KRE2)
- KTR1 (alpha-1,2-mannosyltransferase KTR1)
- KTR2 (mannosyltransferase KTR2)
- KTR3 (mannosyltransferase KTR3)
- KTR4 (putative mannosyltransferase)
- KTR5 (putative mannosyltransferase)
- KTR6 (putative mannosyltransferase)
- KTR7 (putative mannosyltransferase)
- MNN2 (alpha-1,2-mannosyltransferase MNN2)
- MNN5 (alpha-1,2-mannosyltransferase MNN5)
- YUR1 (mannosyltransferase YUR1)

Set: alpha-1,2-mannosyltransferase activity (GO:0000026)
